Organism: Mus musculus
Source: RegNetwork

Targets (567):
Rab27b, Eftud2, Cttnbp2nl, Ftl1, Sh3kbp1, Ucn2, Tubb6, Spred3, Hdac3, Sertad1, Pold4, Gadd45b, Prss33, Tubb3, Stat5b, Eml2, mmu-miR-328-5p, Jund, Ttc22, Mir5114, Or52b2, Lrrc49, AU040320, mmu-miR-675-3p, Uts2,
Anxa3, Asb5, mmu-miR-684, Apbb2, Malt1, Sdcbp2, Traf2, mmu-miR-511-5p, Cldn6, Or4c126, mmu-miR-140-5p, Klhl21, mmu-miR-328-3p, Irf6, Mir6361, Vdr, Mir802, Eif1ax, Pcdh10, Tprg1, Notch1, Pcsk6, Katnb1, Nrap, Strn3,
mmu-miR-30a-5p, Fbrs, Procr, mmu-miR-150-3p, mmu-miR-1957b, Mideas, Hook2, mmu-miR-3096a-3p, C730036E19Rik, mmu-miR-3102-5p, mmu-miR-3102-3p, Deaf1, Smarcb1, mmu-miR-466f-5p, Slc38a3, 1810018F18Rik, Klk9, Scarf1, Foxo6, mmu-miR-1929-5p, Ninj2, Slc9a5, Adra1a, mmu-miR-6416-3p, Mapk8,
Pcdhga4, mmu-miR-212-3p, mmu-miR-196a-1-3p, Sbk3, Mir6409, mmu-miR-196a-2-3p, Ica1, Fads3, mmu-miR-3109-3p, Tmie, Slc3a2, Mir125b-2, Skida1, Lpin3, Chst4, Pth1r, mmu-miR-29c-3p, Mapk9, Stoml2, Tmem33, Rnf115, mmu-miR-465a-5p, A330093E20Rik, Tfpi2, BC031353,
Nuak1, Sv2b, Fam180a, Mir29b-2, 1700003M07Rik, Tppp2, Nherf2, Mir22hg, Tgfbr2, Gigyf2, mmu-miR-5619-5p, Bag3, Slc14a2, Or5aq1, Ndrg4, Gm19461, Zfp703, Zfp574, Dvl2, Tcf12, Mbnl1, Dgkg, Zfp771, Hyal4, mmu-miR-1186b,
Nfkb1, Kcnk10, mmu-miR-330-3p, Cmas, Gnat2, Rexo2, Pfdn4, mmu-miR-467e-3p, Dysf, Mapk12, Ywhag, mmu-miR-9-5p, Abcf3, Lrrfip2, Or8b43, Trib1, mmu-miR-139-3p, Eif3j2, Ercc1, Pcdhgb1, mmu-miR-449c-5p, mmu-miR-468-5p, Nts, Zfp36, Mapk10,
Ar, Zfp207, Smarca2, Hdac1, Mir28c, Ahcyl2, Gm20172, Capn11, mmu-miR-30b-5p, Hoxd10, Cemip, Bcar1, Gstp1, Vgf, Mir1932, Mapk11, BC048644, Zswim7, Pawr, Slc38a2, Sfrp4, Mir6357, mmu-miR-5615-3p, mmu-miR-1199-5p, S100a4,
Eef1a1, mmu-miR-344e-3p, Mir5108, Rom1, D930032P07Rik, Bud31, Ltbp2, mmu-miR-467e-5p, Gnas, Mir30a, mmu-miR-1929-3p, Praf2, Mgat4c, mmu-miR-6416-5p, mmu-miR-3094-5p, Ly9, Rbbp7, Spry3, mmu-miR-1964-3p, mmu-miR-150-5p, Sox9, mmu-miR-669a-3p, Mir688, Gm9767, mmu-miR-218-5p,
Asah2, Vasp, Stx16, S100a2, Csf2, C2cd2, Bicdl1, Fbxo10, Ubc, mmu-miR-5615-5p, Mta1, Mapre2, Rtn4rl2, mmu-miR-326-5p, Clca2, Rbpjl, Polr2h, Exd1, mmu-miR-449c-3p, mmu-miR-675-5p, Spsb2, Me1, Taf10, mmu-miR-449b, Rin1,
Gria2, Mir21b, mmu-miR-1199-3p, Zcwpw1, mmu-miR-212-5p, S100a3, Gstp2, Sit1, Crabp2, Zc3h12a, Mir9-3, Myo1e, 5730405O15Rik, Klhl30, Rela, Ldb3, Sox6, Sgsm2, Mir132, Cpeb4, Sall1, Coq8b, Hs3st3b1, Ccr10, Camta1,
mmu-miR-3083-5p, Gm15417, Mir195b, mmu-miR-181c-5p, Psmc2, mmu-miR-149-5p, mmu-miR-148b-5p, Gdpd3, Mir6362, Anxa10, Ppl, Myt1l, mmu-miR-30b-3p, mmu-miR-683, Hspa5, Lonrf1, Dnaja2, Ctps2, Fosl1, mmu-miR-467a-3p, Gm14137, Stk40, Mir6356, Slc67a1, Nacc2,
Prkar2a, F3, Faf1, Grpr, Nr0b1, mmu-miR-208b-5p, Kif5a, Plekhg4, Synpo, Ubald1, A530013C23Rik, mmu-miR-181d-5p, mmu-miR-125b-5p, Ppp2r1b, Mir711, mmu-miR-468-3p, Jrk, A330023F24Rik, St7l, Adra1b, Phlda2, D730001G18Rik, Ddr1, Rock2, mmu-miR-208b-3p,
Pcdh17, Lsp1, Slc24a2, Uso1, Rarg, 9130024F11Rik, Elf4, Soat2, Nol4l, mmu-miR-132-3p, Shisal1, Il11, Gdnf, Ngf, Eif3j1, Zyx, mmu-miR-802-3p, Sos2, Slc26a1, Mdc1, Junb, Grip1os2, mmu-miR-139-5p, Pla2g2e, Dusp4,
Blmh, Rassf1, Tbc1d17, mmu-miR-196a-5p, P2ry6, Nisch, Mir669n, Cdk5, mmu-miR-216a-3p, Gm15328, mmu-miR-22-5p, Mmp7, Olfm2, Nlk, Col5a1, Gpr68, mmu-miR-132-5p, Arhgef10l, Taar4, mmu-miR-9-3p, Hdac2, Tmprss13, Csrnp1, mmu-miR-30a-3p, Tmem131l,
Npr2, Ca4, Cpa6, mmu-miR-181c-3p, Tuba4a, Hspa12a, Txnrd1, Ccdc70, Sftpc, Ca15, E2f6, mmu-miR-125b-2-3p, mmu-miR-1964-5p, Ewsr1, mmu-miR-30d-3p, Eif4e, Heph, Atosb, mmu-miR-29b-2-5p, mmu-miR-29c-5p, Slc35e4, Eya1, mmu-miR-30d-5p, Rilp, Nptx2,
Map7d1, Sncb, Cxcl14, Bhlhe40, Taf4, Hpcal4, Mir6375, Atp1b1, Ppp1r13l, Mir5131, Phxr4, Bmpr1b, Osbpl10, Traf3, Septin4, Elf5, Plp2, mmu-miR-467a-5p, Plekhh3, Mir212, Clu, Tpd52l2, Btk, Pick1, Mir5133,
Esr2, Cpne8, Pianp, Eps8l3, Vps13d, mmu-miR-29b-3p, Gm16897, mmu-miR-449a-3p, mmu-miR-330-5p, mmu-miR-149-3p, Ank3, Camkv, mmu-miR-3083-3p, Mir29c, Tex19.1, Slamf9, mmu-miR-3102-5p.2-5p, Vgll3, Sack1h, mmu-miR-466m-5p, mmu-miR-181d-3p, Gan, mmu-miR-511-3p, Clic1, Bach1,
Zfp532, Mir686, Ift27, 4930581F22Rik, Map2k3os, Or8g23, mmu-miR-5619-3p, Abhd4, Lepr, Dynlt4, Xirp1, Morrbid, Tll1, Krt4, Rc3h1, Ubxn4, Cab39, Slc4a4, Fam131c, Prx, Mir139, Rabgap1l, mmu-miR-692, Jun, mmu-miR-449a-5p,
Hs3st2, Hspb6, Mir697, Hpdl, mmu-miR-344e-5p, Mir1956, Stbd1, mmu-miR-148b-3p, Coq10b, mmu-miR-466b-5p, Mir1961, Tcf3, Fli1, Rnf34, Grhl3, Pgd, mmu-miR-802-5p, Clcf1, Ovol1, Lrrc74b, Kcnk9, Fos, Pusl1, mmu-miR-3102-3p.2-3p, Kdm3a,
Pdia3, A630095N17Rik, Obscn, Mir2136, Patj, mmu-miR-344h-5p, mmu-miR-3109-5p, mmu-miR-218-2-3p, Gnrh1, Ctnna1, mmu-miR-3097-5p, Map3k14, Rb1cc1, Itga7, mmu-miR-3108-3p, Lmna, Krtap15-1, Chst8, Pou4f3, Cirbp, Nup98, Vapa, Ptprr, Rab3d, Abhd17b,
Lrrn4cl, mmu-miR-466b-3p, Tubb4b, Tnni3, Wdr13, Mir6360, Shc3, Mfsd11, Mir330, Kcnmb2, mmu-miR-465a-3p, 5830428M24Rik, Mapk14, 6430548M08Rik, mmu-miR-3108-5p, Sncg, Gabarapl1, mmu-miR-466m-3p, Lhx6, 4732471J01Rik, mmu-miR-3096a-5p, Bend6, Pde4a, mmu-miR-22-3p, Npas4,
Sirt1, Prok2, Vit, 1700066B17Rik, Sema3a, Col7a1, Erbb3, mmu-miR-326-3p, Olr1, Mir6353, 4933416M06Rik, Frmd4a, Sprr1a, Ddx52, Fermt3, mmu-miR-669a-5p, Mir22, Rtn4rl1, Ikzf3, Pals1, mmu-miR-3097-3p, mmu-miR-344h-3p, mmu-miR-216a-5p, Mir5125, Acadvl,
mmu-miR-140-3p, Dnajb5, 4930509K18Rik, Adgrf2, mmu-miR-3094-3p, Baz2a, Garin2, Arsg, Anapc15, Mapk13, Plec, Gm13032, Kcnh3, Unk, 2200002D01Rik, Dyrk1a, Lgals1

Regulator: Fosb (Fos B proto-oncogene, AP-1 transcription factor subunit)
